Relations of Homo sapiens PTGS1 in MSigDB transcription factor motif sets, through Pathway Commons

PTGS1 has its expression controlled by SPI1.